Transcription factor: MBD3 (methyl-CpG binding domain protein 3)
Species: Homo sapiens
Database: ChEA3 tissue library, lymphatic
Content: genes co-expressed with the factor in samples of this tissue

Co-expressed genes (300):
ARFGAP1, STK11, TAF6L, MAP2K2, TMEM259, ATAD3B, PTGES2, RPS6KA4, OGFR, HRAS, CTBP1, TELO2, DVL1, GSDMD, SMARCD2, STK25, ALDH16A1, PARP10, EIF3B, ZNF787, PCED1A, MICALL2, RABL6, PTDSS2, CDC34,
ENTR1, BOP1, CENPB, MTCH1, KAT2A, MXD4, ZFTRAF1, PKN1, NCLN, NPDC1, TMEM203, FAAP100, FASTK, BTBD2, VARS1, STRN4, SSBP4, EXOC3L1, GTPBP6, EGLN2, LRRC47, ZNF837, ZNF598, UPF1, IRAK1,
DOHH, B3GALT6, NOC2L, INTS11, GPX1, NAGLU, RFNG, PPP4C, SLC38A10, NSMF, NADK, DUS1L, PACS2, SENP3, PEX6, ABHD16B, KIFC2, MAP3K11, PPP1R37, U2AF2, POLRMT, KIAA2013, SNRNP70, NPLOC4, TMEM250,
PRPF19, TAF1C, CSNK1G2, PHETA1, UBAC1, NELFB, SDF4, TKT, CCDC106, EIF5A, CCDC85B, PHC2, HOMER3, MAF1, TRIR, HEXD, ZNF768, TSR3, CACTIN, CDC37, MIB2, CAPN15, INTS1, CDK9, SLC66A2,
BTBD6, ENGASE, SYMPK, ATAD3A, FBXW5, FAM50A, WDR5, TAOK2, CTB-50L17.10, DPP7, MAN2C1, USF1, STX10, VARS2, FBXL6, DDX54, HDHD5, CLUH, PGAP6, TMPRSS9, ZNF512B, VPS4A, TUBGCP2, ZGLP1, BAG6,
SELENOO, BAP1, P3H1, PRR22, SCRIB, PPP2R3B, PIGQ, YKT6, ADCK5, CDK10, RNPEP, REPIN1, RGL2, UBXN6, RETREG2, TRMT1, SMG5, NACC1, TNIP2, ATXN7L3, COLGALT1, QTRT1, PSMD3, ASPSCR1, CLCN7,
FHOD1, GIPC1, MAPK11, TTLL12, ALYREF, C8orf82, ANTKMT, AMDHD2, MUM1, TRIM65, ZNF428, EVA1B, TMEM129, KLHL17, MOGS, DHX30, DAPK3, FIZ1, PPP1R12C, SPATA25, TPGS1, CH507-9B2.3, LZTR1, SLC52A2, SLX9,
CORO1B, COG4, DUS3L, FKBP8, GPSM1, CDK5RAP3, PPP1R14B, ARRDC1, CCNL2, PRKAR1B, AL513523.1, AL513523.2, MATCAP1, RHOT2, HGH1, SLC9A5, NPM3, TPRN, WASH7P, ARPC1A, PWWP2B, FAM3A, SLC25A28, PRSS36, USF2,
AURKAIP1, CYBA, MYO7B, HNRNPL, MTG1, PLEKHG5, REXO1, BAX, RCN3, TSC22D4, RAB11FIP3, UAP1L1, AC012314.1, AC012314.2, AC012314.3, AC012314.4, AC012314.5, AC012314.6, SHARPIN, SLC25A1, PHF23, UNC93B1, PPP6R2, TRAP1, ARFRP1,
ZNF579, ANAPC2, CAPN10, MYO15B, SH3GLB2, PHRF1, NME3, SGTA, SLC12A9, RAB40C, KHSRP, GET4, MAPK12, TECPR1, ACAP3, AP3D1, MRPS34, SRSF9, SREBF1, LONP1, SCAF1, AKAP8L, CARS2, EXD3, HSF1,
TIMM44, FAM174C, DDX56, UBE2J2, IDUA, CLPTM1L, SCO2, MYPOP, PIM3, ABHD17A, OXLD1, ARMC6, RXRB, FAM89B, ZDHHC8, IRF2BP1, PCBP4, ADAT3, E4F1, HES4, CLTB, C1QBP, ENDOG, IMPDH2, ATP13A1,
TSSC4, MRPS25, EMC10, EFHD2, RP11-927P21.4, RBCK1, TNFRSF14, SPG7, EGFL7, AP5Z1, FO538757.1, COL18A1, SUMF2, TRIM28, FAM193B, FPGS, CSNK1E, RER1, HMG20B, INF2, WDR13, ADAMTS13, GNA11, ABHD8, RNH1
